# acetyl-CoA transport

Organism: Homo sapiens
Source: Harmonizome dataset GO Biological Process Annotations 2025
Set type: biological process
Association: gene-biological process associations from curated gene annotations
Measurement: association by literature curation

The directed movement of acetyl-CoA into, out of or within a cell, or between cells, by means of some agent such as a transporter or pore. Acetyl-CoA is a derivative of coenzyme A in which the sulfhydryl group is acetylated; it is a metabolite derived from several pathways (e.g. glycolysis, fatty acid oxidation, amino-acid catabolism) and is further metabolized by the tricarboxylic acid cycle. It is a key intermediate in lipid and terpenoid biosynthesis. (Gene Ontology, GO_0015876)

Genes (1):
SLC33A1

Link: http://amigo.geneontology.org/amigo/term/GO:0015876
